Set: Membrane bound O-acyl transferase, MBOAT
Species: Homo sapiens
Database: Harmonizome dataset InterPro Predicted Protein Domain Annotations
Link: https://www.ebi.ac.uk/interpro/entry/IPR004299
Set type: protein domain
Association: protein-protein domain associations by sequence similarity to domain signatures
Measurement: association by computational motif search

Genes (11):
MBOAT1, HHAT, DGAT1, LPCAT3, SOAT1, MBOAT7, SOAT2, MBOAT2, MBOAT4, PORCN, HHATL
